Organism: Xenopus tropicalis
Source: Gene Ontology annotations
Aspect: molecular function
Evidence codes: IBA biological aspect of ancestor; IEA electronic annotation

Genes annotated directly (3):
- aldoc: enables, IEA; IBA
- aldoa: enables, IEA; IBA
- aldob: enables, IEA; IBA

GO term: fructose-bisphosphate aldolase activity
Catalysis of the reaction: beta-D-fructose 1,6-bisphosphate = D-glyceraldehyde 3-phosphate + dihydroxyacetone phosphate.
Identifier: GO:0004332
Parent terms: is a aldehyde-lyase activity
